Organism: Homo sapiens
Source: ChEA3 tissue library, retina
Content: genes co-expressed with the factor in samples of this tissue

Co-expressed genes (300):
PILRB, STX18, DDX23, CMTR1, METTL3, STRIP1, MACROH2A1, DPH7, SRSF7, AP4B1, VPS45, RBM4B, KDM1A, KANSL2, BUD13, B4GALNT4, MTERF2, HARS2, STAG3L5P, CLK2, AGER, BOD1, RAF1, ANKZF1, ERCC3,
IP6K2, ZNF740, ZBTB12, NSG2, EFNA3, ENSA, GIGYF1, SFSWAP, PARP1, ARHGEF19, ZNF251, ACBD6, PABPN1, LYSMD1, QRICH1, ZNF692, ACTL6B, PPOX, ZNF202, AIF1L, BRPF1, RNF220, PASK, FEZF2, ATXN7L2,
CDK3, NAA40, ODF2, VSX2, NKAPD1, RBM6, GPHRB, WDR48, MKRN1, RIMS3, SEMA6C, RBM8A, LRRN3, LMBR1L, METTL17, DHX9, FXYD6, GDPD3, ING4, EZH2, RFC4, RP11-96L14.8, RASA4, AGK, NFRKB,
RIMKLB, CNOT10, LYSMD4, PRPF3, ZNF767P, KCTD3, BSDC1, FRAT1, ADAM1A, ZSCAN9, CNIH2, GDPD2, DDX11, RPL6, CGN, CENPT, TMEM218, CCNL2, RRP7BP, SF3A3, MCM7, NES, ZNF3, SRSF3, LGR6,
LY6H, GATB, CENPV, FANCG, ILKAP, NNAT, RBM17, EED, PSPC1, MEX3A, LSM11, PCGF3, ARGLU1, SLC26A10P, SART3, ZNF300, CELSR3, DDX39B, XRCC5, AC093838.4, WDR19, POLB, UNG, EXOSC10, USPL1,
PAIP1, ILF2, DCAF8, STMN4, CBX2, CELF1, MTERF4, CADM3, AGAP4, FHIP1B, CLK1, RBM5, ZACN, ACIN1, TLE6, PIK3C2B, CRYGFP, RPL11, ZSWIM5, DYNC1I2, POLD3, CCAR2, SETDB1, DUSP12, VPS72,
NYAP1, LAS1L, TRIM67, DTX4, GPN1, MATCAP1, RCOR2, LDB1, PPWD1, HNRNPR, MVB12B, NAP1L4, TRMT61B, ACAP3, PRKRIP1, BRD8, FUBP1, HCN3, HNRNPA0, DHX15, THUMPD2, SHD, KCNMB4, NSD1, C2CD5,
ITFG2, CDK5RAP3, TCERG1, TRA2A, SF3B1, FYN, SRSF5, NUP205, NVL, RPL4, BAZ1B, TUBA1A, PTPRO, TIMELESS, AC138969.4, FANCC, SNRNP200, CCDC34, CYP4F25P, EEF1G, HNRNPA1L2, MAB21L1, REV1, ZSCAN26, PBX2,
WDCP, HNRNPK, DMTF1, LMNB1, GPRIN1, LUC7L, DAPK1, MUTYH, CEP85, ARHGAP33, LANCL1, WASH6P, KLHDC8A, SOX2, CHD4, HMGB1, SLF1, CUX2, RBM15B, TRA2B, STMN1, U2SURP, CNTRL, USP43, RPS3A,
TRIM45, NGDN, CTNNB1, SHF, HMGB2, SLC25A27, RSRC2, ZFP62, RP11-574K11.31, FOXN4, FABP7, NSMCE4A, TSTD2, RPLP0, SORCS2, HNRNPH1, PNN, CDC23, TUBB, PHF14, YTHDC1, WTAP, UHRF2, CDK9, TEKT2,
TUBB2B, AC125232.1, RP11-798K23.5, ZNF133, IPO9, MST1, CBX3, WDR27, PAN2, H3P6, ABCC8, RP11-12A20.4, KIF22, SET, CCAR1, ZNF821, NPRL2, ZNF232, TRIT1, BTAF1, UIMC1, TADA1, SORCS1, USP24, GDAP1L1,
JMJD7-PLA2G4B, CRMP1, AGAP6, GOLGA2P7, HNRNPC, C1QTNF3-AMACR, GINS2, CPAP, NUP160, HNRNPA1, CACNG4, WDR6, ZFR, TTC31, ARIH2, ATP6V1B1, YAE1, PPIEL, MBD4, CELF3, TMEM178A, MAP3K4, LIG1, MARCKSL1, PHC1

Transcription factor: USF1 (upstream transcription factor 1)
